epithelial fluid transport
Gallus gallus, Gene Ontology annotations

The directed movement of fluid across epithelia.

Identifier: GO:0042045
Parent terms: is a fluid transport; is a transepithelial transport
Child terms with annotated genes: transepithelial water transport (4)
Aspect: biological process
Evidence codes: IEA electronic annotation

Genes annotated directly (2):
- AHCYL1 (adenosylhomocysteinase like 1): involved in, IEA
- ITPR1 (inositol 1,4,5-trisphosphate receptor type 1): involved in, IEA

Further genes annotated to more specific terms (4):
AQP1 CFTR PKP1 SLC5A1
